Organism: Homo sapiens
Source: Enrichr library GeDiPNet 2023
Set type: genes associated with a disease
Resource: http://gedipnet.bicnirrh.res.in/

Genes (11):
SOX2, VSX2, PRSS56, RAX, BCOR, OTX2, SIX6, ALDH1A3, GDF3, NAA10, GDF6

Gene set: Microphthalmia
